Organism: Homo sapiens
Source: miEAA, NPInter mature

microRNAs (24):
hsa-miR-452-3p, hsa-miR-190b-5p, hsa-miR-4676-3p, hsa-miR-892c-3p, hsa-miR-744-3p, hsa-miR-190a-5p, hsa-miR-6504-3p, hsa-miR-6893-3p, hsa-miR-139-3p, hsa-miR-376a-3p, hsa-miR-186-3p, hsa-miR-31-5p, hsa-miR-491-3p, hsa-miR-106a-3p, hsa-miR-135b-5p, hsa-miR-376b-3p, hsa-miR-335-3p, hsa-miR-224-5p, hsa-miR-151a-3p, hsa-miR-423-5p, hsa-miR-370-3p, hsa-miR-182-3p, hsa-miR-4644, hsa-miR-3666

microRNA set: AC074286.1
